# Pendred syndrome

Organism: Drosophila melanogaster
Source: Alliance of Genome Resources disease annotations
Evidence codes: IEA electronic annotation

A syndrome characterized by bilateral prelingual sensorineural hearing loss and euthyroid goiter and that has material basis in homozygous or compound heterozygous mutation in the SLC26A4 gene on chromosome 7q.

Associated genes (1):
- Prestin (prestin): implicated via orthology, IEA based on SLC26A4 (Hsa), Slc26a4 (Mmu)

Identifier: DOID:0060744
Synonyms: autosomal recessive sensorineural hearing impairment and goiter; congenital hypothyroidism due to dyshormonogenesis, 2B; deafness with goiter; genetic defect in thyroid hormonogenesis 2B; Goiter-deafness syndrome; PDS
Parent terms: is a autosomal recessive disease; is a familial thyroid dyshormonogenesis; is a sensorineural hearing loss; is a nodular goiter; is a syndrome
